Gene list: Cerebral palsy spastic quadriplegic
Species: Homo sapiens
Database: Enrichr library Rare Diseases GeneRIF ARCHS4 Predictions
Set type: genes associated with a disease
Resource: https://www.ncbi.nlm.nih.gov/gene/about-generif

Genes (200):
ABTB2, ACOD1, ACSL1, ACSM5, ADGRE2, ADH1A, ADH4, ADH6, ADORA2A, AFM, AGT, AGXT, ALB, AMBP, AMPD3, ANG, ANGPTL3, APOA5, APOC1, APOC2, APOC4-APOC2, APOH, AQP9, ARG1, ARHGAP31,
ARHGEF10L, ASGR1, ASGR2, ATP13A3, BCL3, C1QC, C2, C3, C3P1, C4A, C4BPA, C5, C6, C8A, C8B, C9, CASP5, CCL3L3, CCR5, CCRL2, CD274, CD40, CD68, CEBPB, CFB,
CFHR2, CFHR3, CFHR4, CFHR5, CFI, CLCF1, CPB2, CTSZ, CXCL2, CXCL3, CYP27A1, CYP2C8, CYP2C9, CYP2E1, CYP4A11, DHX58, DPYS, DRAM1, EHD1, EMILIN2, F11, F2, F9, FCAMR, FCGRT,
FFAR3, FGA, FGG, FGL1, FLVCR2, FMO5, FNDC3B, FOSL2, FTCD, FTL, G6PC1, GCKR, GK, GPR132, GPR84, GRAMD1A, GRN, H6PD, HAO1, HELZ2, HGD, HGFAC, HNMT, HP, HPD,
HPN, HPR, HPX, HSD17B6, ICAM1, IER3, IL10, IL15RA, IL1B, IL1RN, IL27, INHBC, INSIG1, IRAK2, ITIH1, ITIH2, ITIH3, ITIH4, KMO, KNG1, LACTB, LAMP1, LILRB2, LILRB4, LILRB5,
LRG1, MAT1A, MGAT1, MMP19, MSC, MST1, MTND4P20, NFKB1, NFKB2, NINJ1, NIPAL4, OASL, ORM1, ORM2, OSGIN1, PAH, PFKFB3, PIK3R5, PILRA, PIM3, PLAUR, PLG, PROC, PRODH2, PTGS2,
RAB7B, RNF19B, RP5-966M1.6, SAA4, SBNO2, SDS, SERPINA1, SERPINA11, SERPINA4, SERPINA7, SERPINB2, SERPINC1, SERPIND1, SERPINF2, SIGLEC1, SLAMF7, SLC15A3, SLC22A1, SLC22A7, SLC25A47, SLC2A2, SLC2A6, SLC38A3, SLC43A2, SLCO1B1,
SOCS1, SOCS3, SOD2, SPHK1, SPSB1, SQOR, SRC, TDO2, TF, TICAM1, TLR2, TNF, TNFAIP2, TNFRSF1B, TNIP1, TNIP3, TOM1, TRAF1, TRIP10, UGT2B10, UGT2B7, UROC1, VTN, XXBAC-BPG116M5.17, ZC3H12A
